# positive regulation of lamellipodium morphogenesis (GO:2000394)

Organism: Homo sapiens
Source: miEAA, GO Annotations indirect mature

microRNAs (197):
hsa-miR-1-3p, hsa-miR-101-3p, hsa-miR-103a-3p, hsa-miR-106b-3p, hsa-miR-106b-5p, hsa-miR-107, hsa-miR-1178-5p, hsa-miR-1184, hsa-miR-1199-5p, hsa-miR-1205, hsa-miR-1256, hsa-miR-125a-5p, hsa-miR-1275, hsa-miR-128-3p, hsa-miR-1301-3p, hsa-miR-1304-3p, hsa-miR-135a-5p, hsa-miR-137-3p, hsa-miR-139-5p, hsa-miR-143-3p, hsa-miR-144-3p, hsa-miR-145-5p, hsa-miR-146a-3p, hsa-miR-155-5p, hsa-miR-17-3p,
hsa-miR-17-5p, hsa-miR-18a-3p, hsa-miR-1976, hsa-miR-19a-5p, hsa-miR-19b-1-5p, hsa-miR-19b-2-5p, hsa-miR-203a-3p, hsa-miR-203b-3p, hsa-miR-205-5p, hsa-miR-2052, hsa-miR-2054, hsa-miR-20a-5p, hsa-miR-20b-5p, hsa-miR-216a-3p, hsa-miR-218-5p, hsa-miR-224-3p, hsa-miR-23b-3p, hsa-miR-24-3p, hsa-miR-27a-3p, hsa-miR-27b-3p, hsa-miR-29a-3p, hsa-miR-29b-3p, hsa-miR-29c-3p, hsa-miR-301a-5p, hsa-miR-301b-5p,
hsa-miR-3065-3p, hsa-miR-30a-5p, hsa-miR-30d-5p, hsa-miR-31-5p, hsa-miR-3143, hsa-miR-3150a-5p, hsa-miR-3150b-5p, hsa-miR-3158-5p, hsa-miR-3160-3p, hsa-miR-3183, hsa-miR-3185, hsa-miR-3202, hsa-miR-328-5p, hsa-miR-33a-5p, hsa-miR-33b-5p, hsa-miR-34a-5p, hsa-miR-3606-3p, hsa-miR-3619-3p, hsa-miR-3658, hsa-miR-3675-3p, hsa-miR-3681-3p, hsa-miR-3690, hsa-miR-370-3p, hsa-miR-374c-5p, hsa-miR-375-3p,
hsa-miR-3912-3p, hsa-miR-3919, hsa-miR-3921, hsa-miR-410-3p, hsa-miR-421, hsa-miR-4254, hsa-miR-4268, hsa-miR-4271, hsa-miR-4303, hsa-miR-431-5p, hsa-miR-4447, hsa-miR-4448, hsa-miR-4472, hsa-miR-4487, hsa-miR-450a-1-3p, hsa-miR-4525, hsa-miR-4635, hsa-miR-4642, hsa-miR-4651, hsa-miR-4653-5p, hsa-miR-4665-5p, hsa-miR-4684-5p, hsa-miR-4694-3p, hsa-miR-4698, hsa-miR-4709-5p,
hsa-miR-4719, hsa-miR-4720-3p, hsa-miR-4723-3p, hsa-miR-4723-5p, hsa-miR-4725-3p, hsa-miR-4729, hsa-miR-4738-3p, hsa-miR-4747-5p, hsa-miR-4762-5p, hsa-miR-4764-5p, hsa-miR-4766-5p, hsa-miR-4773, hsa-miR-4776-5p, hsa-miR-4804-3p, hsa-miR-483-3p, hsa-miR-485-3p, hsa-miR-5010-5p, hsa-miR-5087, hsa-miR-509-3p, hsa-miR-510-3p, hsa-miR-513a-3p, hsa-miR-513a-5p, hsa-miR-513c-3p, hsa-miR-514a-3p, hsa-miR-514b-3p,
hsa-miR-5195-5p, hsa-miR-5196-5p, hsa-miR-519d-3p, hsa-miR-522-3p, hsa-miR-539-3p, hsa-miR-541-5p, hsa-miR-543, hsa-miR-545-5p, hsa-miR-548aa, hsa-miR-548ap-3p, hsa-miR-548at-3p, hsa-miR-548av-3p, hsa-miR-548ay-3p, hsa-miR-548c-3p, hsa-miR-548g-3p, hsa-miR-548t-3p, hsa-miR-558, hsa-miR-5680, hsa-miR-5692a, hsa-miR-5698, hsa-miR-580-5p, hsa-miR-582-3p, hsa-miR-582-5p, hsa-miR-589-3p, hsa-miR-591,
hsa-miR-593-3p, hsa-miR-599, hsa-miR-6079, hsa-miR-608, hsa-miR-6124, hsa-miR-625-5p, hsa-miR-6507-5p, hsa-miR-651-3p, hsa-miR-6513-3p, hsa-miR-655-3p, hsa-miR-671-5p, hsa-miR-6751-3p, hsa-miR-6751-5p, hsa-miR-6752-5p, hsa-miR-6756-5p, hsa-miR-6766-5p, hsa-miR-6769b-3p, hsa-miR-6772-3p, hsa-miR-6780b-5p, hsa-miR-6782-5p, hsa-miR-6795-5p, hsa-miR-6801-5p, hsa-miR-6803-5p, hsa-miR-6807-5p, hsa-miR-6817-3p,
hsa-miR-6818-3p, hsa-miR-6828-5p, hsa-miR-6842-5p, hsa-miR-6865-3p, hsa-miR-6870-5p, hsa-miR-6873-3p, hsa-miR-6885-5p, hsa-miR-6887-5p, hsa-miR-6892-3p, hsa-miR-6893-3p, hsa-miR-6895-3p, hsa-miR-7109-5p, hsa-miR-7110-3p, hsa-miR-7110-5p, hsa-miR-7111-5p, hsa-miR-7158-3p, hsa-miR-760, hsa-miR-767-5p, hsa-miR-889-3p, hsa-miR-92a-2-5p, hsa-miR-93-5p, hsa-miR-942-5p
